Set: MP_INSULITIS
Species: Mus musculus
Database: MSigDB 2026.2.Mm, Mammalian Phenotype Ontology
Description: a histological change in the islets of Langerhans characterized by edema and the infiltration of small numbers of white blood cells
Exact source: MP:0004031

Members (26):
Ctsb, Ctss, Ptprn, Tlr2, Ighm, E2f1, Prf1, Irak3, Icos, H2-Ab1, Rapgef3, Aire, Flicr, Ctsl, Ciita, B2m, Mtus1, Il4, Mertk, Cd38, 1700016L21Rik, Ins2, Pla2g4a, Pdcd1lg2, Mbd2,
Tnfrsf9
